HCC2935
Homo sapiens, Harmonizome dataset Klijn et al., Nat. Biotechnol., 2015 Cell Line Gene Expression Profiles

Set type: cell line
Association: gene-cell line associations by differential expression of gene across cell lines
Measurement: gene expression by RNA-seq

High expression (904):
PRODH CYSRT1 DGCR6 MIR4709 LOC100130547 MAP3K9 NPC2 IL13RA1 TXNDC17 TTC9 ZNF319 KHNYN PRSS8 GIPC1 PPARD GALNT12 FUT8 JOSD1 SLC60A1 PLXNB2 PLEKHG4B LINC00342 GRHL1 PLAT ELMOD3
SLC15A2 GALNT3 LTBP3 CROT MVP ANKRD36C MRM2 CHAD B3GALT4 EP300 RNF224 ARF6 CHMP3 ISCA2 NEK9 RNF103-CHMP3 METTL27 SYTL2 TTLL11 ALCAM CBLB SLFN5 CDC42BPG RHBDL1 MAPK13
LOC100506411 CUEDC1 GCC1 TRIOBP UGP2 PHKB PICK1 SNRPGP15 IRF2BPL TRIM38 ACSS2 CHADL APOL6 PRKCH EXOC6B NOP9 N4BP1 AREL1 TRIM6-TRIM34 HLA-J MICALL2 NAPSA MIDN GALM UNC5CL
TM9SF1 RNF39 RABL2B BRPF3 ARSA FAXDC2 TOX4 TEAD3 ARHGAP27P1 ABCA12 SCNN1A SDC1 NT5C2 DTX2 IQCE FUCA1 ITFG1 FBXO34 NDRG2 BRD1 CD46 ANKRD9 EIF2AK1 VDR PKP4
KLHL36 MUC20 TMEM225B SUN2 CLDN12 MBOAT2 MMP15 ZDHHC4 RIN3 SELENOO RNF208 TLE2 YIPF3 SNX30 NFKBIZ ZNF431 PGP SIDT1 ATL2 TJP2 HLA-C LTB4R L3MBTL2 MPRIP ANXA11
KLF3-AS1 ATOSA CORO2A BIRC6 TRIM6 GPD2 ENTPD3 LOC728975 PPL SLC4A11 RGL2 NOXA1 PLEKHM1 ABCC10 TMX2-CTNND1 CAMK2G SAT1 TNRC18 LTB4R2 LINC00482 NEMF TAPBP ACSF2 CTNND1 PRR5-ARHGAP8
RREB1 PDZD2 SLC34A3 STRN PITPNM3 HFE PLEKHM1P1 C15orf62 MYO5C RAPH1 TMEM87B DNAL4 AKAP9 REV1 HLA-A TMC5 SGSM3 BRAT1 TSC22D3 DCST1 AGFG2 IFT27 SLC35F5 HDAC10 LRRC75B
SDR39U1 CIDEB FASTK SLC4A1AP DNAH2 GALNT10 PLAAT4 CAPN1 SPATA32 TMEM184B SGPP2 LDAF1 NIBAN2 DYNLL2 PJA1 C6orf132 NUMB TRIP11 PACS2 RABGAP1 RDH14 BLVRA ZNF185 CANT1 WDR20
SPTB LINC00674 STEAP1 MAGI3 CEACAM19 CNOT12 ALG12 GOLGA5 PIGS LOC100131373 TP53I11 RNF144B PCSK4 PRICKLE4 SPECC1L COX19 MTMR3 FN3KRP MBIP MARCHF2 SYTL4 GRID2IP STAM2 ADSS1 NOTCH3
TOGARAM1 LGALSL RNPEPL1 RNF43 FKBP3 TMPRSS6 MERTK GLCE GET4 DAB2IP TBX19 SNX17 EFCAB11 CUL9 LINC00910 LRP10 GOLM1 ERO1A MCM5 RPGRIP1 SLC22A23 XPNPEP3 NAGLU SMC6 DAPK1
EVPL C1orf116 BCL2L2 GSAP CERS6 PON2 CADPS2 SNX8 C6orf47 EML4 XPR1 PPP6R2 TOM1 IL20RB ATXN10 SPINT1 ESRP2 SLC16A13 VPS13C CYP1A1 ZNF880 SOX4 CCND1 LINC01000 HECTD1
IQGAP1 SCAMP2 MPP7 LGMN YLPM1 CDC14B OSBPL7 ZNF839 KLHDC2 GALNT7 SMG7 GNAQ TRPM4 HERPUD2 PGCKA1 WNT3 RAB27A RALB DCAF5 EHF AP4S1 PDXDC2P RALGPS1 FAHD2A STRN3
TOB2 PARP2 STK38 GSN CREB3L2 FBLN1 CABIN1 LIMK1 NPTN AHCYL2 MON1B ROGDI IKZF2 TSPAN13 MAP4K5 LOC692247 LPIN1 TSPAN3 TRADD PRSS36 TET3 LOC100506544 TANC2 LRRC37A4P WDHD1
PAK6 SGCE TMOD3 SUPT7L FANCM PTPRH GMPR2 TTC7A ZFYVE21 RAET1E-AS1 FBXL17 CHD3 CBLN3 HAS3 C1GALT1 ERG28 LOC100129034 FSCN2 FMO5 NT5C1B-RDH14 VPS50 DYNC2I1 PSEN1 BCL2L15 PSME1
DCUN1D3 LMNTD2 SYCE1L AKT1 AMOT MOSPD3 ATP1B1 GALNT1 PHKA1 LOC100505666 TXNIP TRIP10 DLG3 RANBP9 CTSS TRAPPC12 SPATS2L STEAP2 TEF CLDN4 TINF2 CRELD2 PDIA4 TMEM150A TMEM127
QSOX1 ABCB8 NAGA RNF141 ACOT2 USP39 SIRAL2 ZC3H7B RBM23 CALM2 PFKFB3 GTPBP1 DOCK9 PACSIN2 VKORC1L1 BAIAP2L1 MIOS PRRT2 RHBDL2 CIRBP-AS1 DMPK CCM2 NUDT14 LEMD2 SH3D19
ACTR3 HEXD C3orf52 RUNDC1 LOC728730 SDHAP3 ABCA7 NET1 BCOR LDLR PHETA2 JUNB MAP4K3 RAB15 PPM1B TSPAN15 GNB2 LAMP3 FUT8-AS1 RHBDF1 CHKB FHOD1 LGALS3BP PSMB8 CRYBG3
TMEM238 NRM CDKL5 LOC100506476 SOS2 SACK1E ZNF451 TSPAN12 CFLAR ZNF512B STS PSME2 TMED10 RPS6KA2 TAPBPL BIN1 ARID4A DICER1 VAMP8 SYTL1 SPSB2 CINP BLVRB COQ6 MAD1L1
TMEM63A SBDSP1 PPP1R7 RBX1 WASL DNAJB1 PHF12 FBXL8 VPS41 PEX1 AP1G2 RMDN3 ZNF815P CD55 UQCC2 ANTKMT DYNC1LI2 HCP5 VRK2 USP54 ELF3 STPG3-AS1 HOOK2 ARFGAP3 CPD
FAM89B SLC35B3 COG7 ZFHX3 MDFIC VPS52 DCST2 GUCD1 TRAPPC14 ANKRA2 SLC9A5 CRYBG1 TNFSF12-TNFSF13 CEP170B DENND6B EXOC5 GATAD1 VTI1B FCHO2 ECM1 CLMN MMUT BRMS1L XRCC6 BCL3
LFNG LMF2 ZFAND2A DHRS7 PLCE1 KIAA0753 CDC42EP3 TRIM26 TRIM56 SFT2D2 SETD3 GCNT1 LOC100507656 IL4R SMIM5 TRMT2B PTAFR PCYOX1 SLC7A6 ABTB2 RAB40C USB1 TMEM184A TP53TG1 LPP
EPB41L1 TLE5 FLVCR2 ERAP2 ZNF503 SGPL1 STPG3 SEL1L SLC12A9 ZC3H14 MFSD2A CUX1 POLDIP3 EXPH5 LTC4S SCRN2 LOC100652894 MBOAT1 ERFE CXCL16 NEK6 STAMBP FAHD2CP TUBGCP6 TRIM39
CEMIP2 PIP4P1 EPHA4 PER2 CRCP GCHFR MT-TY ZNF12 GAD1 PLXNA2 NEK8 FA2H IRF5 ABAT CAST PHAF1 SLC66A3 LIPH BCL2L1 AVL9 LGALS9 REL CCDC134 SREBF1 SNX13
EPS8L1 ZFYVE19 CHST6 NEDD9 STOM FBXW2 TLCD1 CYB5A ENTPD5 TMC6 SUN1 PPP1R13B ANGEL1 DDR1 HLA-B DHRS1 CCDC186 SLC25A45 ARRDC1 TGFBR3L AHR ATG14 SP140L IER5 AAK1
FLII R3HDM4 FBXW4 DNAJC17 SPG7 RAC1 TRIM34 PPP2R5C ARHGAP27 MT-TC LOC100129484 BAZ1A E2F8 CBY1 TEP1 LOC100294145 METTL17 TRIM16 FZD1 RGS3 UFSP1 CASD1 ABCD4 RAB3GAP1 SGSM2
SIX4 GGA1 VASN DGCR2 TRIM17 RGL3 CORO1B USP42 TP53I3 LLGL2 BPHL PGAP3 GMDS-DT AP5M1 AQP3 DST FAM185A GOLGB1 PRSS27 TNFSF12 APBA1 CHD9 NDOR1 CCZ1B WBP1
CFDP1 GARIN1A CD82 RHOT1 TNFAIP2 RNF181 ZNF888 ZNRF1 ALAD PTPN3 KLHL22 RMI2 PIGQ PYROXD2 COL17A1 NR3C2 ALDH6A1 ASCC2 EXOC2 ZNF398 DNAJC30 ZBTB42 CACNA1I MRTFB AP2B1
SLC44A4 FAM111A NAPRT CD2AP SLC12A6 GUSBP11 CFLAR-AS1 METTL9 HCG27 BTBD6 KAT8 SIRT7 SEC16A PTAR1 SEMA3A TAX1BP1 ALS2CL ACAD8 HAUS4 PPP1R12B CRABP2 TMEM259 GUSB BTBD7 STYXL1
YIPF1 ZNF83 TMC4 PEX13 TCF20 PSMB9 SURF1 LOC100129534 ODR4 FBXO9 TUBGCP5 PROX2 SLC39A9 TRIM68 DENND1C TXNRD3 ACO2 STXBP2 SUSD6 RAB11FIP4 JKAMP COASY RING1 FKBP15 SHANK3
RAB27B IFITM10 LBH ZNF75D TP53INP2 ETV3 HMGXB4 TNFSF13 ADCY4 LYSET RNF213 OSMR MAPK11 GLG1 STAG3L4 CDC42EP1 S100A14 GANC TRAF4 ESAM LAPTM4A PAQR4 TOM1L2 NNAT NECTIN4
TBC1D22B FLOT1 CTSD KRTCAP3 ZNF30 UMAD1 MAP3K14-AS1 RAB11FIP5 MUC1 HCG25 MR1 LZTS3 PHF2 ADAM15 KMT2C PARP12 MBP UCKL1-AS1 SPICE1 LONP2 CCDC57 NT5C1B LRRC45 MAPK15 RAB38
FANCL LINC01003 SLC25A23 TSPAN6 MIEF2 GPAT2 ESYT2 ELFN2 LOC729737 GRAMD4 LHPP ILRUN POLR3H GRB7 CLIC1 GJD3 GSKIP ABCC3 BAG5 STK17B ANKS6 PDXDC1 SDF2 ARHGEF28 MAPK3
WFIKKN1 TNK1 GSE1 TMCC1 FOXC1 ZNF655 SGSH GBP3 GTF2I DAP ZBED4 CCDC85C ERBB2 MIR4728 PDGFB KLHL28 KRT19 FEZ2 HSD3B7 BRF1 GGT1 PHLPP1 ELOVL7 H6PD BLTP3A
GDPD3 LOC100507520 CMIP BBOF1 NARF CELSR1 FLJ23867 SEPTIN9 ZNFX1 SRP68 TGOLN2 TUT7 SLC39A11 OGFOD3 AP1G1 SSH3 ACOT1 ZNF154 ST3GAL5 TEDC1 SVIL ZFAND3 NPTXR ANKRD36BP1 TMEM62
ZDHHC1 BMF HSF4 TMEM248 LPCAT4 PSME4 DDB2 ABHD16A FNTB HEXIM2 USP43 FADS2 ZNF816-ZNF321P NAPEPLD TBC1D2 LOC90834 RNF135 RAB2B PPP1R3E PDZD11 ANAPC13 PIK3IP1 HDHD3 CCPG1 TSTD2
MT1X CYP3A7 ACP6 IDH1 RBMS2 GOSR1 LASP1NB LITAF MED15 ZNF321P TK1 DNAAF4-CCPG1 RPL36AL PTGES TNFRSF11A LAMA5 CDH1 HLA-H ZNF702P ARHGAP35 PMM1 GOLGA1 WDR97 GDE1 EMP2
CORO6 CALCOCO2 LRCH4 SNW1

Low expression (678):
DCAF13, SLC25A32, VIRMA, FAM216A, SBSPON, MTDH, ZFAT, ELP6, ZNF706, GLT8D2, ZHX1-C8orf76, PDHB, C8orf76, DERL1, INTS8, NSMCE2, CCDC62, RPL7, JAGN1, SMIM11, PTDSS1, MRPS25, IMPA1, NUDT6, RPS20,
EIF1B, UBR5, MRPL42, KDM4A-AS1, SACM1L, RPL30, PPP1CC, TMEM69, MKRN2, UBE2V2, MRPL13, ZRANB2-AS1, IP6K1, KDM4A, EIF3E, SBNO1, CHRAC1, ZRANB2, ATP5MC3, NAP1L1, EIF3H, ATP5F1B, CCDC51, RAD21, MTERF3,
NACA, DYNC1LI1, AGPAT4, OXSR1, MTG2, OTUD6B-AS1, FBXO10, OTUD6B, NDUFB9, NCR3LG1, TMLHE, SNORA6, ABHD6, NOCT, COX6C, PRDM4, BPNT2, POP1, ENY2, SCARNA2, RPSA, ARPC4-TTLL3, WDR48, RPL6, CAMLG,
UTP23, TERF1, MRPL15, YBX1, GABPA, NDUFAF6, TGS1, ATP6V1C1, POLR2K, ZFAT-AS1, UQCRC1, TATDN1, TSFM, TOP2B, NUDCD1, LOC401127, LRRIQ3, CCT8, ARMC1, ATP6V0B, COPS5, RPEL1, YTHDF3, RPSAP9, RPS8,
PWP1, PABPC1, DNAJB4, GOLGA7, SS18L2, ANAPC5, CYRIB, DPH3, TSEN2, ACRV1, TCAIM, UBE2K, CNOT10, ANP32E, PGRMC2, NGLY1, SOD1, SNORA7A, ARPC4, C1orf174, DHX30, SELENOK, GMEB1, TATDN2, RNF34,
FAM78A, RAD21-AS1, UBP1, WASHC5, SNORA73B, ADPRS, RNF139, METTL8, DALRD3, PTBP2, ISCA1, DCP1A, TMEM70, UQCRB, GTF3A, TBC1D31, CCT2, GATC, LCA5L, SNRNP35, ELOC, ZCWPW2, PPID, RB1CC1, SH3BGR,
RRP1, C1orf162, SYCP3, RPLP0, UBE4B, RPL15, PABPC3, COA7, EIF4B, RAN, MRPS28, TAF2, SNHG6, MAK16, GLYCTK, SERBP1, SDHB, MED30, RAF1, GLRX2, PABPC4, SNORA72, EPB41L4A-AS1, CZIB, RPL14,
AGPAT5, TMA7, SNORD103B, GRPEL2, MANF, NOP56, SLC25A3, NELFCD, DENR, PA2G4P4, UQCC6, TTC41P, MCMDC2, FASTKD5, POLR3G, THAP1, RCL1, WDR82, RMDN1, PWP2, SLC4A9, RRP1B, RAB29, BRPF1, PPIF,
SLC25A20, LIG4, CRADD, GNL2, NDUFS5, ZFTA, SPCS1, IMPDH2, LSM1, KBTBD4, UTP11, ELP3, VDAC3, FGD5-AS1, ATG4C, BRAP, PPARGC1B, OXNAD1, KLHL9, CCDC162P, SF3A3, GPAT4, ATP5PF, TOE1, TRNAU1AP,
ATXN7L2, PSMA7, RPP14, DPY19L4, TASOR, RNF2, SLC4A8, ROPN1L, CAMK2A, NCDN, NPM1, EEF1AKMT1, TSNAXIP1, SCAP, SLC4A7, CCDC71, SLC25A38, AZI2, SLC39A14, ATP6V1H, CERS5, FGF2, GPATCH3, BBIP1, KCNIP4,
SMARCC1, CMC1, TLR9, OXSM, NOP14, BBS7, METTL6, FABP5, UBE2D3, FAM53C, DFFA, COQ8A, NOP16, SNORA62, VHL, MRTO4, EBAG9, LOC401068, LRRC69, POP5, DNAJC14, PHF20L1, RFX5, CSRNP2, ULK4,
RPL32, C12orf75, RBIS, ZSCAN5B, WDR77, KIAA1143, SHMT2, LOC100506325, SLMO2-ATP5E, ENTPD1, MMAA, LARS2, RPL29, PTPN11, PSMF1, SNORD46, MIR3658, PPP3CB, UCN, TDG, SLC15A4, PSMG1, CELF3, PRPF38A, DNAJC22,
AGO1, KDM2B, RRS1, RAB35, LOC732360, RPL5, MRPL37, RPL9, CHPT1, MTBP, LZIC, ATG7, FKBP1A, FSD1L, ETFDH, PARPBP, CSKMT, SNORD54, CCDC174, NUS1, SNORD59B, AMPD2, PRMT6, FLACC1, HSPA4L,
TOMM20, RPS3A, EXOSC3, NHP2, FAM162A, PPP4R2, PPP1R8, AGO2, PIP4P2, HACL1, DHX37, MIR4700, GATB, CHCHD4, OSGIN2, CEP164, NR2C2, SLC5A3, RPS26, DDHD2, BAG4, LOC100287015, DYRK3, LARS1, MMACHC,
RHEBL1, ACADM, PIGP, KIZ, TGFBR3, QRICH1, ZZZ3, RAD54B, EEF1A1, DCTN2, UBE2E1, FAM91A1, TMC2, KDM1A, SEC22C, HSPA12B, C2orf81, PA2G4, THBS4, TRIM72, POLR1E, SFMBT1, CNPY2, ARSK, WDR54,
PINX1, DPH5, LOC338667, RNF220, SRSF9, YRDC, NAIP, PGAM1, SNORD21, GART, EAF1, DPH2, SPAG17, RNF123, MUTYH, NDUFAF4, ALG6, UBXN8, CLPB, C8orf44, TTI2, MRPS30, LOC100506870, ISCU, CBR4,
C1QTNF9B, ARIH2, POMK, RIC8B, TMEM67, LINC01465, SNHG4, CAPN7, AFG2A, PAFAH1B2, DNAJC18, RPS9, STAR, FMNL3, CSPP1, PGAM5, RBM12B, NRSN2-AS1, LEPROTL1, YWHAZ, PACRGL, TMA16, LCORL, AK2, TRNT1,
TBPL1, MCM4, ATRIP, NOL9, MED17, CSNK2A1, CEP170, ASB14, BTNL9, RPF1, SNORD12C, ADISSP, PTGES3, RIDA, TRAPPC3, RPL41, LCK, UBE2N, PRELID3B, PREX1, SMIM12, KLB, GRSF1, UCK2, LRRC40,
B3GLCT, BATF3, RPL11, ZNF740, CHIC2, MTAP, PRKDC, ELK1, BRF2, MRPS27, SLC36A1, EIF2B1, MCRS1, NUDT2, SZRD1, ZNF697, POMGNT2, EIF4G3, KRR1, TADA3, USP2-AS1, WDR3, RPL13A, SNHG16, SNRK,
RPL10, NR4A3, FAM186B, NT5DC3, CSNK2A3, RBMXL1, MKKS, C3orf38, DSCC1, EIF1AX, MSI1, LSM3, DANCR, WDR6, SIGMAR1, TMEM74B, RTCA, ATP5PO, RRP9, PCDHB10, OMA1, HIGD1A, AGAP2, BRK1, NBN,
BCKDHB, MTMR9, UTP25, GNL3, MRPL39, SNORD16, LOC100507634, BBS10, SNORA27, RPL35A, UBA6-DT, DHRS7B, CCNB3, TYW3, CDC25A, PLP2, SEC13, ERI3, C1orf52, MZT1, MEAF6, TMEM229B, IDH3B, AGAP2-AS1, SOX12,
RPUSD3, HIGD2A, LOC100288778, SETD5, PAICS, ZNF732, ZNF251, EMC3, SYNC, ABRAXAS1, RAD18, SPCS2, DPH3P1, MRPS6, TRMT44, ATP5MC2, ING1, RBM12B-AS1, YEATS4, COQ3, THUMPD3, WASF1, SNORD17, MRAP, C12orf57,
EBPL, ZSCAN20, RFT1, SLC39A5, MTMR7, METTL25, SNORD86, ANKRD46, PEBP1, XPO7, SNORA73A, NKAPD1, LAMTOR5, RMND1, YY2, RPL13AP5, ATP5F1E, CENPBD2P, RBM19, PGM2, MTMR2, HELB, C21orf91, SRM, UTP3,
SLC9B2, VCPIP1, TYW2, LOC100507460, SACS, SNHG3, SNORD69, EBLN2, RABGGTB, PDE4B, ARL9, PIK3CB, PDK1, KLHL8, PARK7, TMPPE, RTCA-AS1, SNORD98, GTF2H2C_2, MCM3AP-AS1, SSB, TAMM41, PDE8B, LINC03124, DYNLL1,
LETMD1, SMIM20, GTF2H2, ZBTB24, USP19, WDR12, ATP5PB, STK4, GPN3, NRAS, NFXL1, APPL1, INTS13, ZHX1, TMEM230, ASH2L, GABPB2, RLIG1, BST1, SS18L1, IFT172, EXOSC10, TMEM33, GAR1, G3BP1,
THUMPD3-AS1, WDR47, LINC00310, CA5BP1, SIRT4, TAF4, PHF13, KLHL21, LRP12, PAQR3, ANXA5, CFAP73, CDC25B, TIMM8B, MTFR1, KBTBD6, DCUN1D5, SLC39A4, XPOT, TBC1D5, ZNF589, FOXO4, CCDC77, ITPR2, PEX14,
UQCRH, ELOA-AS1, STK10, GLT8D1, NANP, NDUFA12, GINS4, RAP1B, TMEM117, CHRNA3, SPATA1, CCDC59, SNIP1, BLMH, GTF2H3, EIF3I, USO1, LZTFL1, MTCH2, GLIPR1, LYAR, MICAL1, STX16, RBM22, SDCBP2-AS1,
MSRA, HSP90B3P, BLTP3B
